Organism: Drosophila melanogaster
Source: FlyBase phenotype annotations (phenotypic class, or the anatomical structure affected)

Genes whose perturbation gives this phenotype (14):
- 5-SZ-3716: 5-SZ-3716<5-SZ-3716> PMID:17565959
- Cdk8 (Cyclin-dependent kinase 8): Cdk8<K185> (somatic clone) PMID:17290221
- CycC (Cyclin C): CycC<Y5> (somatic clone) PMID:17290221
- fd96Ca (forkhead domain 96Ca): fd96Ca<5nt> (decreased number) PMID:34409041
- Hcf (Host cell factor): Hcf<HR1> PMID:22174740
- KG01932: KG01932<KG01932> PMID:17565959
- kto (kohtalo): kto<T241> (somatic clone) PMID:17290221
- Pc (Polycomb): Pc<16> PMID:12556479; Pc<6> (ectopic) PMID:29523653
- ph-p (polyhomeotic proximal): ph-p<410> PMID:12556479
- prt (portabella): prt<1> PMID:22017990
- Psc (Posterior sex combs): Psc<1> (ectopic) PMID:29523653
- Scr (Sex combs reduced): Scr<4> PMID:16299391; Scr<4> PMID:21241892
- skd (skuld): skd<T606> (somatic clone) PMID:17290221
- y (yellow): y<1> PMID:31612860

Phenotype: sex comb tooth
A stout, darkly pigmented, slightly curved chaeta that is a single element of the sex comb. Each tooth has a small bract at the base.
Identifier: FBbt:01004296
Parent terms: is a prothoracic leg sensillum; is a prothoracic bristle; is a male-specific anatomical entity; part of sex comb
